tau-protein kinase activity (GO:0050321)
Mus musculus, miEAA, GO Annotations indirect mature

microRNAs (26):
mmu-miR-1192, mmu-miR-1197-3p, mmu-miR-149-5p, mmu-miR-155-5p, mmu-miR-15a-5p, mmu-miR-205-5p, mmu-miR-3074-5p, mmu-miR-3095-3p, mmu-miR-329-3p, mmu-miR-340-5p, mmu-miR-344-3p, mmu-miR-362-3p, mmu-miR-425-5p, mmu-miR-466f-3p, mmu-miR-466m-3p, mmu-miR-466o-3p, mmu-miR-466q, mmu-miR-467f, mmu-miR-495-3p, mmu-miR-501-5p, mmu-miR-669c-3p, mmu-miR-669f-3p, mmu-miR-691, mmu-miR-692, mmu-miR-709,
mmu-miR-758-3p
